# MP_ABNORMAL_SPINAL_CORD_MORPHOLOGY

Organism: Mus musculus
Source: MSigDB 2026.2.Mm, Mammalian Phenotype Ontology

any structural anomaly of the cylindrical tissue of the vertebral canal that extends from the medulla oblongata to the conus medullaris

Members (283):
Lrp8, Chat, Ntn1, Ctsf, Marchf7, Atcay, Bhlhe22, Kif14, Epha4, Atr, Dcc, Napa, Evx1, Atrn, Atp8a2, Kcnj10, Lifr, Olig2, Fbxo45, Gipc3, Cited2, Psph, Lama2, Unc5c, Kif3a,
Phox2a, Smad5, Psap, Crppa, Pcdha9, Spg11, Ubap1, Glrb, Ptk7, Slc5a7, Mnx1, Shank3, Hexb, Igf1r, Unc5a, Phox2b, Fzd3, Anxa11, Slc12a6, Lats2, Sema3e, Hgs, Kidins220, Lrp4, Nkx2-9,
Elfn1, Nrp2, Gria2, Gdf7, Ret, Vegfa, Kiss1r, Dbx1, Cntfr, Nos1, Robo2, Dnajb12, Robo1, Shc1, Kif5c, Gan, Sacs, Rnf220, Dll1, Mapt, Trpv4, Mycbp2, Gt(ROSA)26Sor, Galc, Kif7,
Ctf1, Ntrk2, Cacna1s, Intu, Shh, Runx3, Htra2, Pikfyve, Nrg1, Ar, Myh10, Crebbp, Stmn2, Tbce, Sox10, Gbx1, Cacna2d2, Fuz, 2310039L15Rik, Hoxb13, Gbx2, Pitpna, Scyl1, Dst, Hspd1,
Hoxb8, Lhx1, Rfx4, Stk16, Vps54, Gas7, Vsx2, Cln8, Tlx3, B9d2, Fgf2, Vit, Tmem106b, Dctn1, Lmnb1, Hoxc10, T, Tardbp, Ptf1a, C9orf72, Egr2, Zc4h2, Zic2, Tk2, Isl2,
Slc25a46, Ecel1, Cdk5, Pak4, Cxcr2, Ift172, Slc18a3, Clp1, Efnb3, Ngfr, Rala, Dock3, Pex7, Kif3b, Lbx1, Gigyf2, Nova1, Manba, Npr2, Nefh, Fig4, H1f10, Pax3, Igf1, Usp14,
Reep1, Pip5k1c, Ift57, Enpp1, Bcl2, Cux2, Pcsk5, Erbb3, Mbd4, Gdpd2, Chrng, Pax6, Afg3l2, Gdpd5, Zfyve26, Draxin, Frzb, Cpeb4, Smn1, Gfra1, Zfp106, Met, Gria1, Srrm4, Als2,
Dync2h1, Setx, Rab23, Top2b, Vcp, Gphn, Ift122, Lif, Crlf1, Suz12, Chchd10, Uchl1, Clcn2, Chrna1, Gdf15, Etv4, Nkx2-2, Wnt3a, Maoa, Apaf1, Pde4b, Clcf1, Ltn1, Kif21a, Rhot1,
Sox2, Alcam, Pla2g6, Egr3, Nefm, Ighmbp2, Ecscr, Gdnf, Mmp24, Eef1a2, L1cam, Zfp24, Lmx1b, Bax, Morc2a, Cacng2, Slc45a4, Psen1, Mmachc, Abcd1, Wars2, Lepr, Acan, Arhgap36, Islr2,
Wdr11, Smo, Ntf3, Gli2, Nmnat2, Fus, Dnajc11, Klc1, Tor1a, Ids, Cfap276, Clip3, Erbb2, Ascl1, Musk, Rnd3, Neurog2, Col13a1, Nkx6-1, Gdap1, Nog, Ambra1, Slc33a1, Cntn2, Fgfrl1,
Erbb4, Cp, Epg5, Isl1, Trp53bp2, Kcnn2, Nefl, Rgp1, Fkbp8, Kif5a, Kif1b, Col25a1, B4gat1, Dmrt3, Chn1, Cntf, Sort1, Tenm4, Gdf11, Mdga2, Cfap57, Nfia, Cacnb4, Asah1, Dync1h1,
Hhat, Canx, Sod1, Foxc1, Stac3, Calcb, Ttpa, Disp1

Exact source: MP:0000955
